Organism: Mus musculus
Source: Mouse Genome Informatics, Mammalian Phenotype annotations of single-gene genotypes

Genes whose perturbation gives this phenotype (1):
- Myh10 (myosin, heavy polypeptide 10, non-muscle): Myh10<tm2Rsad>/Myh10<tm2Rsad> PMID:9356462

Phenotype: absent retina bipolar cells
absence of the cells that transmit signals from the photoreceptors to retinal amacrine and ganglion cells
Identifier: MP:0006096
Synonyms: absent retinal bipolar cells
Parent terms: is a abnormal retina bipolar cell morphology
